Organism: Homo sapiens
Source: Enrichr library Jensen DISEASES
Set type: genes associated with a disease
Resource: http://diseases.jensenlab.org/

Genes (14):
- AATF (apoptosis antagonizing transcription factor)
- ALG12 (ALG12 alpha-1,6-mannosyltransferase)
- CYP4A11 (cytochrome P450 family 4 subfamily A member 11)
- DDX52 (DExD-box helicase 52)
- DUSP14 (dual specificity phosphatase 14)
- GGNBP2 (gametogenetin binding protein 2)
- HNF1B (HNF1 homeobox B)
- LHX1 (LIM homeobox 1)
- PEX26 (peroxisomal biogenesis factor 26)
- PIGW (phosphatidylinositol glycan anchor biosynthesis class W)
- SYNRG (synergin gamma)
- TADA2A (transcriptional adaptor 2A)
- TUBGCP6 (tubulin gamma complex component 6)
- ZNHIT3 (zinc finger HIT-type containing 3)

Gene set: Chromosome 17q12 deletion syndrome
